# regulation of cell communication (GO:0010646)

Organism: Danio rerio
Source: FishEnrichr library GO Biological Process 2018
Set type: genes annotated to a Gene Ontology biological process

Genes (51):
grid1b, ngfa, nlgn2b, sash1a, pkp2, si:ch73-147f11, nlgn3b, arvcfa, pkp4, sash3, ncln, samsn1b, kcnab2b, cckar, ctnnd2b, grik5, grid2, si:dkey-183j2, mgll, nlgn3a, ctnnd1, nlgn2a, pkp3a, grik4, sash1b,
nlgn4xb, nlgn1, bdnf, samsn1a, pkp1b, dipk2ab, dipk2aa, ctnnd2a, zgc:109965, grik1b, tmem88a, pkp3b, il6st, tmem88b, arvcfb, grik1a, cdc42se2, ntf3, grid1a, btbd9, ngfb, nlgn4xa, nomo, hrh1, cel.1,
rwdd3
